Set: klf9
Species: Homo sapiens
Database: Harmonizome dataset GeneRIF Biological Term Annotations
Description: Kruppel-like factor 9. The protein encoded by this gene is a transcription factor that binds to GC box elements located in the promoter. Binding of the encoded protein to a single GC box inhibits mRNA expression while binding to tandemly repeated GC box elements activates transcription. [provided by RefSeq, Jul 2008] (NCBI Entrez Gene Database, 687)
Set type: biological term
Association: gene-biological term associations from literature-supported statements describing functions of genes
Measurement: association by literature curation

Genes (15):
- ESR1 (estrogen receptor 1)
- NOTCH1 (notch receptor 1)
- BMPR2 (bone morphogenetic protein receptor type 2)
- CDKAL1 (CDKAL1 threonylcarbamoyladenosine tRNA methylthiotransferase)
- DIO1 (iodothyronine deiodinase 1)
- CYP2D6 (cytochrome P450 family 2 subfamily D member 6 (gene/pseudogene))
- NFE2L2 (NFE2 like bZIP transcription factor 2)
- PDCD5 (programmed cell death 5)
- ITGA6 (integrin subunit alpha 6)
- GATA4 (GATA binding protein 4)
- TP53 (tumor protein p53)
- YTHDC1 (YTH N6-methyladenosine RNA binding protein C1)
- HNF4A (hepatocyte nuclear factor 4 alpha)
- KLF13 (KLF transcription factor 13)
- KLF9 (KLF transcription factor 9)
